# Spinocerebellar ataxia

Organism: Mus musculus
Source: miEAA, KEGG mature

microRNAs (172):
mmu-miR-466i-3p, mmu-miR-297b-5p, mmu-miR-5127, mmu-miR-105, mmu-miR-541-5p, mmu-miR-133a-5p, mmu-miR-466f-3p, mmu-miR-185-5p, mmu-miR-7a-5p, mmu-miR-149-5p, mmu-miR-3058-5p, mmu-miR-155-5p, mmu-miR-340-5p, mmu-miR-148a-3p, mmu-miR-291a-3p, mmu-miR-384-3p, mmu-miR-7a-2-3p, mmu-miR-882, mmu-miR-34b-5p, mmu-miR-182-5p, mmu-miR-467f, mmu-miR-743b-3p, mmu-miR-466m-3p, mmu-miR-290a-5p, mmu-miR-1955-3p,
mmu-miR-134-5p, mmu-miR-297a-5p, mmu-miR-216a-5p, mmu-miR-29b-1-5p, mmu-miR-335-3p, mmu-miR-3572-3p, mmu-miR-3099-3p, mmu-miR-3095-5p, mmu-miR-666-3p, mmu-let-7b-5p, mmu-miR-208a-5p, mmu-miR-684, mmu-miR-9-5p, mmu-miR-3110-5p, mmu-miR-221-3p, mmu-miR-129-2-3p, mmu-miR-15a-5p, mmu-miR-876-5p, mmu-miR-186-5p, mmu-miR-297c-5p, mmu-miR-324-3p, mmu-miR-466d-3p, mmu-miR-152-3p, mmu-miR-669n, mmu-miR-129-5p,
mmu-miR-302b-3p, mmu-miR-546, mmu-miR-295-3p, mmu-miR-339-5p, mmu-miR-136-5p, mmu-miR-3087-3p, mmu-miR-3470b, mmu-miR-681, mmu-miR-758-3p, mmu-miR-130a-3p, mmu-miR-3064-3p, mmu-miR-143-3p, mmu-miR-425-5p, mmu-miR-19b-3p, mmu-miR-337-3p, mmu-miR-30e-5p, mmu-miR-30b-3p, mmu-miR-181c-5p, mmu-miR-466e-3p, mmu-miR-181d-5p, mmu-miR-124-3p, mmu-miR-7a-1-3p, mmu-miR-451a, mmu-miR-760-5p, mmu-miR-381-3p,
mmu-miR-5129-5p, mmu-miR-1199-5p, mmu-miR-692, mmu-miR-140-5p, mmu-miR-466q, mmu-miR-466l-3p, mmu-miR-669m-3p, mmu-miR-329-3p, mmu-miR-203-3p, mmu-miR-29b-3p, mmu-miR-466p-3p, mmu-miR-1938, mmu-miR-26a-5p, mmu-miR-365-3p, mmu-miR-29c-3p, mmu-miR-694, mmu-miR-297b-3p, mmu-miR-5135, mmu-miR-665-3p, mmu-miR-3067-5p, mmu-miR-874-3p, mmu-miR-878-5p, mmu-miR-150-5p, mmu-miR-3086-3p, mmu-miR-148b-3p,
mmu-miR-17-5p, mmu-miR-466o-3p, mmu-miR-301b-3p, mmu-miR-126a-3p, mmu-miR-5125, mmu-miR-743a-3p, mmu-miR-466n-5p, mmu-miR-142a-5p, mmu-miR-362-3p, mmu-miR-466c-3p, mmu-miR-103-3p, mmu-miR-5101, mmu-miR-466l-5p, mmu-miR-344f-3p, mmu-miR-466n-3p, mmu-miR-216b-5p, mmu-miR-3064-5p, mmu-miR-129-1-3p, mmu-miR-466i-5p, mmu-miR-1896, mmu-miR-199a-3p, mmu-miR-467g, mmu-miR-3473a, mmu-miR-672-3p, mmu-miR-3085-3p,
mmu-miR-664-3p, mmu-miR-574-5p, mmu-miR-223-3p, mmu-miR-302d-3p, mmu-miR-101b-3p, mmu-miR-1897-5p, mmu-miR-128-3p, mmu-miR-876-3p, mmu-miR-204-5p, mmu-miR-1b-3p, mmu-miR-669c-3p, mmu-miR-345-3p, mmu-miR-592-5p, mmu-miR-99b-5p, mmu-miR-200c-3p, mmu-miR-101a-3p, mmu-miR-188-5p, mmu-miR-466d-5p, mmu-miR-1906, mmu-miR-19a-3p, mmu-miR-466k, mmu-miR-362-5p, mmu-miR-741-3p, mmu-miR-669b-5p, mmu-miR-7b-5p,
mmu-miR-294-3p, mmu-miR-181a-5p, mmu-miR-539-3p, mmu-miR-709, mmu-miR-669f-3p, mmu-miR-1b-5p, mmu-miR-342-5p, mmu-miR-214-3p, mmu-miR-466a-3p, mmu-miR-218-5p, mmu-miR-302a-3p, mmu-miR-466b-3p, mmu-miR-590-3p, mmu-miR-370-3p, mmu-miR-686, mmu-miR-873a-5p, mmu-miR-491-5p, mmu-miR-181b-5p, mmu-miR-24-3p, mmu-miR-693-5p, mmu-miR-5104, mmu-miR-292a-5p
